# 'de novo' IMP biosynthetic process

Organism: Schizosaccharomyces pombe
Source: Gene Ontology annotations
Aspect: biological process
Evidence codes: EXP inferred from experiment; IBA biological aspect of ancestor; IEA electronic annotation; IMP mutant phenotype; ISO sequence orthology

The chemical reactions and pathways resulting in the formation of IMP, inosine monophosphate, by the stepwise assembly of a purine ring on ribose 5-phosphate.

Genes annotated directly (8):
- ade8 (adenylosuccinate lyase Ade8): involved in, ISO; IEA
- ade1 (phosphoribosylamine-glycine ligase/phosphoribosylformylglycinamidine cyclo-ligase): involved in, IMP PMID:3502942; IEA
- ade3 (phosphoribosylformylglycinamidine synthase Ade3): involved in, EXP PMID:17248775; IEA
- ade6 (phosphoribosylaminoimidazole carboxylase Ade6): involved in, IEA; ISO
- ade4 (amidophosphoribosyltransferase Ade4): involved in, ISO; IEA
- ade5 (phosphoribosylglycinamide formyltransferase): involved in, IEA; IBA
- ade7 (phosphoribosylaminoimidazolesuccinocarboxamide synthase): involved in, IBA; IEA
- ade10 (bifunctional IMP cyclohydrolase/phosphoribosylaminoimidazolecarboxamideformyltransferase): involved in, IMP PMID:24186301; IBA; IEA

Identifier: GO:0006189
Synonyms: 'de novo' IMP anabolism; 'de novo' IMP biosynthesis; 'de novo' IMP formation; 'de novo' IMP synthesis
Parent terms: is a IMP biosynthetic process
